# mmu-miR-3154

Organism: Mus musculus
Source: DIANA-TarBase v9

Targets supported by HITS-CLIP (10):
Setd5, Smc2, Slc2a9, Srsf2, Nploc4, Ehbp1l1, Asns, Dip2c, Eif4e3, Krt6a
